# BRD3 (bromodomain containing 3) (part 2 of 7)

Organism: Homo sapiens
Source: GTRD 20.06
Method: at least one ChIP-seq meta-cluster of the factor in the promoter, -1000 to +100 bp from the transcription start site

Bound genes, continued:
ZNF250, PARVB, UBE2K, ARID3A, CD70, MRI1, ENSG00000257718, TSPYL2, RASSF1, SNHG7, RNF10, SSR3, AF064860.1, LOC105370947, ZNF843, PTPRG, LOC124900339, SLC36A1, PRDX4, ENSG00000235214, PCM1, EIF3B, H4C6, RAVER1, RBMS1,
LOC100996437, ANKIB1, RHAG, UBE3C, CCDC196, ZNF526, ZFP37, USF3, CD3G, STPG3-AS1, AC091062.1, RN7SL499P, MIR4311, NCF4, DUSP6, ENSG00000272057, ZNF143, TRIM34, KLHL24, AP005131.3, LRRC23, AL135910.1, AC106028.4, AC243829.1, PSG2,
ALOX12, ADCY6, VGLL3, MED1, RNF141, CCDC6, USP9X, DHX32, LRRC34, KIF23-AS1, TTC32, CFAP77, LINC01876, ZNF281, PSMA3, ENSG00000254027, CREBZF, MED20, MTUS1, DELE1, ATG16L1, CFAP184, ZNF277, LOC105371083, CCDC106,
HSPA2, EFNB2, ENSG00000253172, RNVU1-19, ACADSB, MKRN1, PPHLN1, CRYBG1, MEMO1, ENSG00000242147, ENSG00000280571, ARL6IP1, TNS1, AL356859.1, POLR3K, CZIB-DT, DDX25, ENSG00000226659, FBXO39, G6PC3, ENSG00000262728, ABHD11, IQCH-AS1, PELP1, SRRD,
TP53BP2, EBNA1BP2, FOSB, GON4L, ZSCAN16-AS1, RNVU1-3, ZNF582-DT, LRRC75A, KIRREL1, SLC20A1, ZNF34, RAB44, ZNF449, LINC00656, ANXA2R, SUN3, AC096947.1, CHKA, MTRES1, ENSG00000237021, ENSG00000259558, GCAT, ENSG00000260352, CD63, ACADL,
GTF2H5, ENSG00000271727, CDC16, PRXL2A, ENSG00000276706, FBL, BZW1, RNU6-293P, MIF4GD-DT, AC022306.3, STK39, YEATS2, DNM2, STON2, RAB9A, MICALL2, LOC105370645, TTC33, GOLGA1, MFSD11, CCN1, CXCL5, CNBD2, GLUD1, NSUN4,
TBC1D10C, ENSG00000253698, SESTD1, ARSA, CBY1, AC233992.3, DYNC1LI2-DT, USP38, NDUFS8, REEP6, NIPSNAP1, OCRL, ENSG00000064489, ZNF461, EXOC6, AMACR, PYY, MRO, SPATA4, THBS2, GBA1, FGL1, ENSG00000272921, ADAMTS12, ENSG00000251623,
DOCK4, DNAAF9, HMGCS2, AC105390.1, KIF7, PTPRD, AP005901.2, LINC01273, ENSG00000259687, MADD, DUXAP11, PUF60, ZNF84-DT, AL161729.1, PUS7L, PCYT1A, DNMT3B, GCLM, ARRB1, MICA, ENSG00000249776, ENSG00000267303, HOXC13, PHKA2, LINC02217,
MIR924HG, KREMEN2, AC025300.1, DLX1, BLOC1S3, H4C3, HLA-A, SLC18B1, ENSG00000267533, ILF3-DT, CTDSP2, LZTS2, RBM14-RBM4, RPL36A-HNRNPH2, TNFRSF8, TIMM44, AC020659.2, MFAP3, ENSG00000260927, ENSG00000245059, SLC41A1, ZNF709, PPP1R3G, ENSG00000268744, LCA5L,
IRAK4, DNAH14, RNU6-623P, FNDC3B, HOXB8, DBNL, NDRG3, ZNF213-AS1, PPM1L, LMTK3, AC005920.1, ENSG00000279806, ENSG00000215154, TSEN2, FUS, INKA2, ENSG00000214646, EVPLL, RBM38, OTUD5, PIWIL4, AC016737.2, PHF24, C11orf58, USP11,
PALM3, SVIL-AS1, AC015871.4, VMP1, SNURF, ENSG00000272801, CHRD, KDM6B, HAUS3, PYCARD-AS1, ACSS2, SH2D5, SNRPG, DNAI4, RNPS1, CD22, LOC101927572, RFXAP, DNASE2, AC124067.1, DDX56, ENSG00000227482, SLC37A2, ZNF708, PSMB5,
SNORD86, PPAN-P2RY11, LINC02875, MANBA, C3orf86P, NEK11, CDH7, RN7SKP81, KIAA0825, SNORA64, POLR3D, MIR3183, MIR4289, ENSG00000272896, ENSG00000263370, IL17RB, HLA-E, ZNF747, RPL9P32, DPP4, PDLIM2, ENSG00000216378, ZNF790, DUSP19, DHRS12,
WDR97, ZDHHC13, ENSG00000272205, CCDC33, ENSG00000258665, LAS1L, RNF44, HIST1H3B, ENSG00000240790, TMEM65, ABCD4, AL391704.2, Z93930.2, LRCH1, ENSG00000280778, TMEM177, SERF2, ERMAP, RBBP4, SBNO2, AGO2, RASGEF1B, FRMD8, ENSG00000228667, SOCS2,
CYBRD1, LOC122526780, KRTCAP3, KCNIP2-AS1, AL583722.4, TWNK, RABGEF1, PTGES3, IMPA1, IFTAP, CACTIN, TRAJ26, SPRED3, AC135782.2, CFAP95, PDLIM7, ANP32A, AC015813.1, DNAJC9, ENSG00000269667, AC005597.1, SLC25A25, TGIF2, ACTR6, CMPK1,
ENSG00000242073, SACK1G, BSN, PCBP1, CDC25B, GK5, SLCO1A2, FHIP2B, MNAT1, FBXL19-AS1, CCDC163, HADHA, GLYATL2, AL109811.4, ENSG00000232722, FREM2, ADRM1, CHRNA4, IGFL2, QPCTL, ENSG00000227038, XRCC1, AC010280.1, IQCB1, PTPRO,
GAD1, MAHAC, AL365356.3, GNL1, EOLA2-DT, METTL26, ALG1L9P, ANTXR1, NDUFS3, GBA1LP, ELN, ENSG00000280367, HSDL2, TMPO-AS1, SRSF7, ENSG00000235035, TIGD2, NPAT, ZNF264, TARBP2, CUTC, ENSG00000277524, AC067751.1, AC034102.3, SNX29,
PIK3IP1, SLC35F1, GORASP2, ARHGEF12, ERMP1, APP, TSR1, ENSG00000272663, AL356414.1, PCNX3, CPNE2, TSPOAP1-AS1, ENSG00000250770, MIR575, LOC124905069, AC008734.2, TIRAP-AS1, USHBP1, GATC, AC091705.1, GYS1, AL356017.1, ENSG00000203497, ENSG00000279610, RNU6ATAC38P,
VOPP1, ARL4A, ENSG00000267142, IL32, FBXL2, STAG2, CLIP1, FHIP1B, CIBAR1, HDAC4-AS1, AL121759.2, PALM, ATP10D, ZNF682, BGLAP, ITGA7, RPL22, ENSG00000257433, LOC102723701, ENSG00000272384, ENSG00000251003, C1D, MIR6865, COMMD4, NLRP3,
ASCC1, GALK2, ZNF133, NR2F1-AS1, CGGBP1, TAF2, AP001496.1, CALN1, ITCH, DENND2D, ZNF140, B4GALNT3, PRTN3, THUMPD3, MBNL1, MFSD1, GPR199P, ENSG00000270330, MIR3193, MEA1, ZMYM1, ENSG00000267059, ABHD10, TRAPPC2, ENSG00000233766,
AC016405.2, IGLV3-7, GATA3-AS1, PAPPA, MAP3K2, SPCS2, MARF1, FASTKD3, IL10RA, ENSG00000237380, AGK, TSTD1, CNTRL, WBP1, SPCS3, IDH3G, STXBP4, SARS1, ANKRD36B, TMEM198B, RPS26, RRP9, CFDP1, ZNF710, LINC01456,
GMPPA, ZNF671, CLCN2, RNA5SP211, GAS1RR, RAB23, GCN1, ZNF512B, FAM156A, AP001160.3, SLC46A1, ATP7B, CES3, TEX14, AGRN, LINC00670, HAVCR1, WASHC4, LOC124902477, C1orf226, AC010319.3, RNU1-108P, CASC11, VMA21, GPR101,
SLC38A2-AS1, AKAP19, SMAP2, AKAP7, ARHGAP11B-DT, ZNF627, NBPF12, SLC25A39, GIRGL, PHB2, SIL1, ZNF691-DT, CDNF, RARS1, ENSG00000256632, AL034548.1, ENSG00000246560, CPNE1, ATOX1, AC087388.1, BICD2, UGGT2, SYNPO2, USP35, AC010504.1,
LSM8, RO60, MPHOSPH10, LYAR, CBX4, RAB28, HPRT1, LINC02453, MIR3186, RNF166, AC090155.1, ENSG00000281039, LRP1, TMF1, SLC5A10, LINC02724, ZNF107, URM1, MSTO1, COG4, SNORD15A, M6PR, E2F4, TUBGCP4, GCDH,
ENSG00000267642, PMEPA1, LINC01806, NACA4P, SMARCE1, ENSG00000233854, THG1L, PSMG3, ENSG00000250677, RNU6-993P, MIR4279, CDIP1, MIA3, AC016773.1, MALAT1, COL4A3, CTDSPL, RAB33B, NDUFB2-AS1, CCDC43, ACOT8, SMPD4, OFD1, DCP1A, CLEC2B,
SLC7A5, UCKL1, LCP2, ENSG00000250914, CKAP2, POLR1B, STK11IP, RRM2B, HCG9, RNU4-2, ENSG00000229666, IFT140, SKA2, CBR1, FGFR1, CDK13, SIPA1L3, SYNC, ANKRD52, GNA14, SLC4A2, GAB3, SUGT1, GNAO1, AC026202.3,
GOLGA3, FLII, LINC02762, ENSG00000267658, VCAM1, CXCL3, SPECC1L-ADORA2A, OGFOD2, POLR1E, DEPDC1-AS1, LINC02709, DDHD1-DT, AP000692.2, RLF, CDC42BPB, RPS15, NCAPG2, NFATC1, METTL22, APOE, NRN1, STARD6, TRAPPC12, ECSCR, IFT56,
SIGLEC14, NAF1, ENSG00000267120, CPEB4, CLN8, TRPC6P5, FAM219A, ZFP91, MFSD2A, ZNF513, IRF2BPL, PAN3, ANKRD13D, IWS1, SLC6A6, DYNC2H1, NTAQ1, RPP38, CCT4, ASXL3, RANBP17, ENSG00000267140, CD300LF, P4HTM, DPEP2,
USP12, ZNF609, TP53I3, DNAJC10, TEAD2, CCNL2, SSBP2, SGSM2, HGS, MIEF1, PDIK1L, CYP46A1, WRNIP1, AL133346.1, CUL4B, RTCB, RPL36, TAP2, RBM47, HP1BP3, ENSG00000226314, SNHG25, B4GALT7, APEX2, ALDH1L2,
STX6, DNAJA2, HOXA11, ADAT3, SH3BP4, ENSG00000234436, FBXO34, TRBV13, CERS5, STEAP2, SNX16, TIGD5, CSRP1-AS1, RP9, SNF8, ABCC11, AL121999.1, SSH2, CIAO2A, C8G, CDK10, LOC101928894, STAM-DT, WNT3, PLEK2,
DLAT, SELENOP, AL136309.4, IFT22, ADAMTS7P3, TNFSF13, ZNF713, HOXC-AS1, ENSG00000233937, LOC124902108, CFAP54, FAM174A, LINC00466, TAOK1, RPL21P125, LINC02889, PYGM, RAD1, HNRNPLL, LRRC37A3, ZNF641, PLXNC1, MRPL21, SMPDL3B, GET4,
DHX36, ENSG00000272931, KLHL28, YPEL3-DT, MVB12A, SLC38A10, NUP160, ATAD3A, ALS2, ENSG00000233456, SMAD5, LRRC7, LDAH, ENSG00000235888, ZFHX4-AS1, AP001172.2, STIM2-AS1, PAX8-AS1, RNA5SP21, ENSG00000230313, LRRC52, AL020997.2, LOC107984948, DHX57, ENDOG,
SAP30L, UTY, ENSG00000235609, PRKRIP1, ENSG00000215838, PSORS1C1, SLC38A7, RANBP10, KLHL6-AS1, CHRM3-AS2, TESK1, XPOT, ENSG00000275646, ZNF234, MCL1, TXLNG, ENSG00000275674, SLC25A11, DHX34, ENSG00000279086, EHBP1L1, GALK1, SELENOH, UXS1, RASSF1-AS1,
PPM1M, ARHGAP42-AS1, NPM1, UTP4, DDIAS, ENSG00000228144, TTLL10, LINC00862, YIPF1, FADS1, DNAJC6, SLC25A23, SNORA80B, ENSG00000264058, SNORD49A, DNAJC12, KRTAP2-4, AC005736.2, KCNJ11, PML, AIDA, HSP90AA1, AC021242.3, CKS1B, NUP37,
LRIF1, VSIG10L, ELFN2, ASCC2, ARHGAP31, RIBC2, MIR1205, ENSG00000252211, DRC8, ENSG00000261416, FUCA1, ZNF500, LRRC8D, ENSG00000225969, GTF2IRD1, TAF1D, PPP1R35-AS1, LOC101927793, RAB11FIP3, VTRNA1-1, AMBRA1, AL359081.1, SOWAHC, PHF6, PRPF39-DT,
RPLP0, NRXN1, PIEZO1-AS1, KIF2C, LIN28B, NEDD8-MDP1, STAG3L4, ERLEC1, AC135048.2, RBMX, C1orf35, TNFSF12-TNFSF13, ENSG00000237352, ENSG00000271855, LPCAT4, VARS2, NADK, SLC7A7, STK26, PMS2CL, HNRNPAB, LOC102724511, ADAM23, LINC02044, ENSG00000228750,
TSTD3, RNY1, TPCN2, ENSG00000276058, LPAR2, ZNF436-AS1, HNRNPA2B1, KBTBD6, AHCTF1, NFXL1, RHBDL3, ZNF75D, COPS8, BET1L, ENSG00000228737, MIR3681HG, BBS10, CLHC1, UBE4B, CCDC124, SYNJ2BP, ENSG00000272916, RAB22A, DYNC2LI1, BCL7C,
CCT5, LRRC37A6P, AIM2, POPDC1-AS1, TMED2, RPPH1, NEURL2, EIF3J, TET3, OR1X5P, PKLR, SP100, RN7SL371P, INPP5K, BHLHE40-AS1, MRPL28, NDST1, STK38L, VWF, KANK1, NDUFA12, ENSG00000261832, ENSG00000246334, BCDIN3D-AS1, CPOX,
AC008429.3, WAS, CNPY2, CERKL, MAPKAPK2, CMTM3, COX5A, ENSG00000270562, NAT14, CALR, ELP4, SFRP2, TERF1, VIM-AS1, LMF2, LPP-AS2, C5orf47, IMPACT, MIR451B, GMFB, LOC105371430, AC131235.3, HECTD4, TBX3-AS1, KIF26B,
SNHG17, CLMB, CDH23, CLSTN1, ENSG00000258311, PCGF1, APH1A, GART, FBXO30, TNNT1, SGMS2, DCUN1D4, STIL, SCARNA16, RAB4A, GVQW3, PPDPF, NUDT3, SP140L, TP53INP2, SDHAF4, PIK3CA, AL355075.3, CASP8AP2, LOC389602,
TPM3P9, ENSG00000255663, VWC2, CCM2L, GLS, NAA30, OSTM1, MYO1E, LINC01366, MYL9, AK1, TMA16, TGFB1, RNU6-112P, CEP89, ENSG00000253603, CYP1D1P, LIPG, ENSG00000250651, AC005972.1, TRIM46, ACTR5, ARL5B, ENSG00000252139, SLC25A10,
LOC124903670, PLRG1, ENSG00000248925, MTND3P1, ZNF470-DT, ENSG00000280035, DSEL-AS1, ITM2C, NDUFAB1, ENSG00000233902, FOXJ3, ENSG00000105793, RAD17, ENSG00000249293, VTI1A, ENSG00000268564, ZNF652, GPR146, HOXC12, AC103702.1, PROSER2-AS1, KCNN3, FKBPL, MRPS16, SETMAR,
BTK, ENSG00000258373, SAMSN1, INO80B-WBP1, OR13Z3P, RANBP9, FST, H2AJ, GSPT1, COQ8A, RDH10, AC009269.3, PCDH18, AC022916.1, ILK, ROR2, ACAD9, ENSG00000282836, PAPOLA, NID1, ZNF320, CXCR4, MPP7, SACK1D, EDEM3,
PIN1-DT, AC010271.2, CEP57L1, ENSG00000260430, ENSG00000213888, ENSG00000234282, SRXN1, TMEM134, SEC16A, KBTBD11, CCDC28B, PCGF2, ZSWIM8, TUBE1, EBLN3P, ENSG00000223513, PLEC, NSD1, VPS37A, AC007100.1, PRMT9, MTX3, STX18, SRRM1, AC008115.1,
STK4-DT, SCAMP1-AS1, TRIP10, AC145207.7, MT1H, AL109945.1, CNOT6L, ENSG00000250622, HSBP1, C1R, ZNF594, BEND5, RNU4-82P, ENSG00000255966, CDKN2C, ADGRA3P1, MEIOB, MIR4425, HOXA10-AS, PARP3, PUM2, GPR137B, BRSK1, HMCES, BCRP3,
ODR4, MIR328, CAMKMT, RNU6-653P, RMP64, RHOF, KLF3, ISCA1, AC004771.3, ENSG00000260657, AC015849.2, DNAJA2-DT, LINC01482, TEPSIN, ENSG00000225422, RASGEF1C, FABP6, RNU6-947P, H2AC10P, NFKB1, HDDC3, MIR483, KLHDC8B, PLAT, FSCN2,
ZFPM2, AKR1A1, AC005332.1, POP4, ENSG00000272967, AC009118.2, MAP3K8, TMTC2, ZFAND3-DT, CCDC32, AC020661.4, MIR199B, ABCC1, STARD4, RASSF7, AC137834.2, BCCIP, SKA1, SLC4A8, BLTP2, H2BC26, AC242988.1, CCR5, HERC6, SLC25A24,
RNF103, IFT27, TMBIM4, ENSG00000283117, TRIM15, UBE2D4, DDX6, MIR4530, ENSG00000228293, B3GNT4, ENSG00000185168, ENSG00000258691, CYTH2, ZCCHC8, OPHN1, MIIP, EFCAB6, TIMM50, TJAP1, NELFA, GINM1, ENSG00000275784, KREMEN1, HAAO, ENSG00000236255,
ENSG00000265008, LOC124900291, MRPL51, ENSG00000253853, LRIG3, NEXN, ENSG00000260101, ENSG00000236153, ENOSF1, ACSL5, NEU2, PIM3, PRSS21, ZNF674-AS1, AP001453.2, MRPL34, ENSG00000258677, SLC35G2, PLGRKT, PRELID3B, ENSG00000272172, C13orf46, ELOF1, RPGR, ENSG00000228835,
FRMD4A, SLC7A1, UBE2I, ABR, TMEM214, ENSG00000260714, ENSG00000234477, CKAP2-DT, DDN, PHLDA3, DPY19L3-DT, ZSCAN23, GABRQ, COL6A5, TARDBP, IGFBP7, RASA4, AQR, TEX14BP, ENSG00000234962, CDKN1B, PDCD1, LTA4H, RELN, COMT,
SZT2, CRACR2A, LOH12CR2, ENSG00000265118, CRIP2, DGCR8, RAI1, SYS1, TRIT1, MAGOH, COMMD3, CDAN1, TEX30, ULK4, ENSG00000262810, TRAF2, LUZP1, SSB, FUT4, TLCD3B, HIF1A-AS3, ENSG00000225727, MVB12B, TEAD4, LOC124905170,
RBM7, MYO5A, FLVCR1-DT, STBD1, ENSG00000224666, ZMYND19, NT5DC4, AC104667.1, CFAP69P1, ENSG00000280987, MGAT5B, TNS2, FZR1, EPHB2, SEMA5A, IRF8, SNORD37, MYOF, LETMD1, ZNF584, GLIS3, SCAF11, DFFA, TCFL5, CHTOP,
TMED10, FAM20B, SET, TLE6, SKA3, HMGXB3, ENSG00000273129, AC017104.3, FAR2, PRAC2, DSE, ENSG00000264772, PDLIM3, MTMR12, ENSG00000280304, ARMC8, PTK2B, ENSG00000261793, AC023906.3, CLDN7, ENSG00000229237, RPS27A, THRA, ENO3, NFKBIE,
LAMB3, TEC, MAP2K3, NOCT, SLC9B2, LETM1, ZNF45, TRIM24, CCNT2, PEX2, GLO1, HIPK1, GRK5, OSBPL6, STRADB, ZNF8-ERVK3-1, RNF111, NUDT22, MIR548AQ, ENSG00000282840, CCNA2, RPL18A, SNORD1C, KLHDC7A, AC112236.2,
ENSG00000258655, LINC01126, EIF3K, AP002478.2, DNAJA4-DT, ENSG00000220139, SBDSP1, AP000350.5, WNT10B, TRBJ2-7, PAG1, RFC3, TMEM38B, ENSG00000225979, STRAP, APOBEC3C, DCPS, CBR3-AS1, ENSG00000255339, PEX7, SYCE2, KLHL2, PCSK1, TMEM165, CYP1B1-AS1,
IGFBP6, ENSG00000227893, TCEAL8, AC022113.1, ENSG00000255254, ZNF425, SLC16A13, LMBR1, S1PR3, CDKN2D, KLK1, PCDHGB5, ENSG00000260565, CTR9, ENSG00000235415, TBL1X, EPAS1, HSDL1, ZNF329, LINC02202, FLCN, CDK11B, MST1R, KRABD2, PPIH,
ZC3H8, ZNF287, SLC25A21-AS1, ENSG00000253917, SLC6A15, PLEKHG3, EMC7, ENSG00000272694, CROT, SLC10A4, INTS6, MDH1, SPINT1, ZNF414, NOSTRIN, DCTD, RNF34, ZNF790-AS1, ENSG00000213536, ENSG00000200488, PARP11, ZNF274, LINC01844, AC006063.1, RNU1-5P,
ERLIN1, LINC01565, ENOX1, FLI1, ENSG00000176700, IL3RA, DYNLT2B, KPTN, LOC124900217, NKAPD1, SIVA1, LAMTOR5, ENTPD6, SLC7A8, ARID2, PANK1-AS1, RAD9A, PABIR3, MRPL18, IFI16, GPA33, ENSG00000230641, PLVAP, SPRED2, ROMO1,
SNORA80E, POR, MT-ND6, TRIM37, SLC49A4, DHFR, AC068205.2, PDIA2, ENSG00000230438, STK32B, KCNH5, DSCR9, HIKESHI, WDR4, ANGEL1, CDK11A, GTSE1-DT, AQP11, LINC01336, ZNF649-AS1, AFMID, FOXRED1, LOC105370532, GFM2, SLC27A3,
MON1B, KLHDC10, FDX1, ENSG00000279144, ENSG00000271040, H4C4, STAC2, ANGPTL6, ALPK1, SS18L1, SLC25A30, PBLD, ZFY, AL139161.1, RFX2, ENSG00000228801, ENSG00000267395, FCF1, SCAPER, KDM6A, RNU5F-1, GABRA2, JMJD1C-AS1, GM2A, ENSG00000273618,
STAR, SEMA6D, BHMT2, ENSG00000267446, NPL, ZBTB22, PUS3, DNAH8, LOC107985532, SLC19A1, ENSG00000272752, TMEM127, ENSG00000275559, PRR5L, DPY19L3, ENSG00000241456, RESF1, CYRIA, NPRL2, GOLGA8M, TUBAP4, UCHL1, ENSG00000273269, CDIPT, ENSG00000188828,
AEBP2, ATP1B2, RBM43, CASKIN1, PGP, ENSG00000279172, METTL23, TBC1D20, CATSPERE, NFS1, CLDN5, YLPM1, DNAJB1, EXOSC5, PRDM10, TMEM14A, HLX-AS1, SDF2L1, AP005137.2, ENSG00000262879, EMP1, MPP1, FOXC1, HINT2, TET2,
SH3GL3, NT5E, CDIPTOSP, ZC3H15, AL592295.4, AC026191.1, LRRFIP1, PPP1R12A, THOC5, LOC105371240, ENSG00000256951, AL008718.2, CFAP263, TRGV10, AL157413.1, AC064801.1, CDKL1, TPD52, AC092143.2, ENSG00000225513, GPR176-DT, LINC00870, NSD3, ENSG00000226859, CNN2,
NOTCH4, SLC26A11, AL645941.1, RUFY4, ENSG00000225975, AL138885.2, ADGRV1, RNF25, RPL3P1, IFIH1, NFIC, ENSG00000234426, AL590068.1, SEC11C, LINC01278, LINC00462, NR2C2AP, ARHGEF2-AS2, MSX2, AC093916.1, ENSG00000261717, WDSUB1, EP400P1, EIF4A3, CASTOR3P,
ENSG00000277563, MIR191, ANXA11, ENSG00000254271, PLS3, ETFDH, FAXC, MIR6090, GRPEL2, PRXL2B, ASAH1, SNRPA1, KDM2B, STK35, ICAM4, ETV6, CEBPG, KILH, ARF3, ST3GAL2, HSF4, MMAB, LSM6, GORASP1, ENSG00000180071,
HEMK1, AC025283.2, ZNF625, MCM5, RNU6-881P, PITX3, ANKZF1, RNA5SP257, NCBP2, CFAP210, FAM161B, SETD5, ZCCHC9, XNDC1N, ACTG1, CAMK2D, EIF3G, GPHN, CHL1-AS1, RN7SL749P, WIPF2, ARHGAP4, ARMC5, CPVL, ING5,
AIFM2, CYP2F1, RPH3AL-AS1, ST3GAL3, ENSG00000188185, AC008737.3, LINC-PINT, ZFHX3, GPI, AKAP10, CTHRC1, DDX3X, EFCAB5, PLBD1-AS1, GALNT1, NOL4, SRPK1, N4BP1, MOK, IGLVV-66, ENSG00000273084, PWWP3A, ENSG00000186047, CAV2, METTL1,
PLEKHA7, POT1, VKORC1L1, RDUR, BIRC5, TOX3, AOPEP, TTC13, TMEM33, LINC02288, PRUNE2, RAB32, PIGV, VILL, ENSG00000235115, LRRC58, ECHDC1, RNPC3-DT, SNORD60, COX18, RNU6-965P, PSMB3, FBXL9P, CYP2R1, ZNF236-DT,
PHC1, MRPL9, ENSG00000259374, PER1, RNU6ATAC7P, ENSG00000233730, UGT2B7, UGCG, RNA5S17, HOXA9, RPL4, RN7SKP175, ENSG00000282995, DOCK1, LARP7, ENY2, RHBDD3, MIR4437, ENSG00000271333, KPNA6, NFKBIB, SIX1, TLE4, UFD1, ENSG00000223935,
MKKS, WDR48, SLC35B3, SLC6A12, CACNG8, CUL2, PPP2R2A, SEMA7A, TMC8, ENSG00000280671, SSTR3, SRC, TMEM242, CHRNB4, P3H1, ENSG00000275121, NFILZ, ENSG00000228274, AS3MT, NEDD1, ENSG00000227938, ENSG00000202093, PTPRS, VPS26B, UBE2R2,
AC092807.2, CLK2, OSCAR, KAT6B, ITGAL, MIR548AJ1, SNORD105, LGALS7B, SRSF2, BDKRB2, ARL11, NCF4-AS1, LOC124903931, PMP22, ARL13B, TTLL5, CECR3, AMFR, TSLIG3B, GPANK1, THEM4, LINC01910, CLDND2, FPGS, SRD5A3,
TTC24, ENSG00000231770, GLRB, MOAP1, TMEM63B, GABRA6, ENSG00000282413, PHACTR4, FAM171B, ENSG00000273623, MUC6, CD63-AS1, PAOX, OS9, GATD1, TDRD7, LIMS2, PHPT1, H1-10, CCDC134, FASTK, ATP8B2, SNX33, TGFBR1, ACTR8,
DAZAP1, PSG7, AL031668.1, EXO1, FHOD1, FGF13, LYRM9, ENSG00000278993, SLC7A5P1, SLC25A32, TXLNB, TRPM4, ENSG00000270504, TNFRSF21, SSC5D, ATG7, ZNF680, HRH4, HCFC1R1, ATG10, GLT8D2, MRTFA, VPS11, SFXN4, ENSG00000254678,
PTER, ARL5AP3, PLOD3, ATP5PF, CCDC172, RNU6-411P, NOP58, HACL1, CLUH, TSPAN18, ADAMTS7, WNT11, KRR1, PRDM11, ANKMY2, LINC01145, AL512506.1, AC112219.2, TCOF1, TMOD3, SNX14, SINHCAF, ENSG00000242814, ENSG00000241464, ENSG00000277527,
DUSP16, GSDME, AIG1, C14orf119, RP1L1, SPC24, PDS5B, NBR2, ENSG00000279691, ENSG00000272647, SNORA14B, TONSL, FKBP4, ENSG00000264070, ENSG00000255139, HS1BP3-IT1, ZNF419, MRPS10, SLC39A9, AC005537.1, DSP-AS1, PFAS, IST1, TMEM50B, QPRT,
CALD1, AC009126.1, RPL3, HMGA1, ENSG00000267736, PATJ, CEP162, RBM12B, CLGN, BMPR2, RERGL, PARP12, CTIF, ERBIN, ENSG00000251131, CLDN11, AC012507.3, PVT1, AC040914.1, FGGY, MIR3124, DCK, GPX1, CDC42BPA, MIR655,
WDHD1, TMEM170B, SH3D19, TMEM205, MIR1293, AC006026.3, ENSG00000277460, SNRPD3, ANO6, SPRTN, ENSG00000267110, FBXO11, AC127024.2, H2BC14, EPDR1, HSH2D, AC034102.6, ZNF362, GNPTG, CDYL-AS1, TPX2, ENSG00000249599, ENSG00000243491, AP006621.1, ENSG00000273062,
GLE1, HOXC13-AS, BTG2-DT, ZSWIM2, MIR1537, ALX4, TNFAIP8, TRIO, RRN3P1, DSCC1, CDK5RAP2, CDC20, C8orf88, SNORA48, SMUG1, C10orf95-AS1, ENSG00000280717, LOC124906379, INAFM1, UBL7, ZNG1B, PSMB6, YIPF6, CYFIP1, ENSG00000267676,
HMMR, FRRS1, MFNG, ZNF341-AS1, ADCK5, AC127459.1, AC022098.2, FIBIN, ENSG00000267174, ENSG00000227543, HARBI1, DENND2C, ITPA, HOXD3, ENSG00000120341, AC011481.1, MTMR2, RNA5SP283, REPIN1, SYNE2, MYL12A, LINC00629, COA1, WDR6, TANGO6,
HERC2P2, METTL18, RASGRP2, MORC3, AOX1, BECN1, FSD1, FBN1, SIRT6, AC138466.1, CSTB, SPOPL, AADACL3, BEND7, PPP1R3C, AC005779.2, ZNF567, LOC124902629, EGFLAM, DHX35, ENSG00000233275, CEP85L, AL390866.1, HNRNPH2, CREM,
LSS, DST, EIF2B2, SS18L2, SEPTIN11, GPR63, URB1, ORC5, ENSG00000244627, CTC1, LINC02015, SYPL1P2, FBXO15, HEATR5A, RPL24, EEF1E1, ENSG00000266256, UBA3, C9orf72, L34079.2, DNAAF11, RNA5SP158, CALM1, FAM91A1, MRPS31P5,
NFIA, LYSET, MON1A, HPCAL1, SLC66A1, TACC2, SPART, UGGT1, ENSG00000253633, LINC01944, HSPE1-MOB4, HSD11B1L, SNORA26, AP1G1, CEP120, NARS1P2, TTC16, ENSG00000266445, PLEKHA3, UTS2B, WDR24, ENSG00000268849, ZNF224, ENSG00000275613, ENSG00000259285,
CPEB3, TRDN, EPC1-AS1, AC008972.1, AC139530.1, KMT2D, HSPBAP1, TRGJ2, THBS3-AS1, TTC41P, AL356488.2, BCL9L, GNL3, TRBV6-6, PTGFRN, PPP1R16B, GPR137, POLR3C, PSMG1, CEP350, FER1L6-AS1, ZNF684, ACBD4, PHAX, PPIG,
ENSG00000228525, PBX1, ARHGAP9, RBFA, SNHG3, SELENOT, KCNB1, STRIP1, NCKAP5L, PNPLA6, CMTM4, UBASH3B, KCNH1, ENSG00000283563, ENSG00000270714, MAN2A2, ZRANB2-DT, GAN, LMO2, MIR4521, PPP4R4, NEIL1, RDM1P5, ENSG00000199927, PRDM8,
COXFA4L2, AC147067.1, LTBP1, SREK1IP1, ENSG00000280129, KXD1, AC134772.1, SUDS3, CABP1, UBXN2B, YME1L1, DMTN, CHCHD3, ENSG00000218180, N4BP2L2, RCBTB1, ENSG00000273734, WDR55, CDK7, CLK1, AC090409.1, ENSG00000223782, ITGA9-AS1, SEPHS1, MDP1,
ITPR2, GFOD3P, B4GALNT1, LRRC8A, TFPI2, SLC46A3, B4GALT3, KLHDC9, SNU13, CTDP1, PEX5, HPS3, AC007879.4, PRKAR1B-AS1, EMG1-1, IRF3, AC008738.7, ENSG00000249406, PPP3R1, ORAI1, RHOA, LMCD1, ENSG00000250159, DNPEP, NSMCE3,
AC078846.1, MIX23, TRMT1, SLITRK5, LINC01635, AP5Z1, AL049597.2, AC009812.1, SLC35E3, ENSG00000232229, RBM42, CHML, NCR3LG1, AVPR1B-DT, COQ10B, ZNF398, RIN1, ARSG, SERP1, ATP2A3, CMC4, SLC12A9, MCM6, LRIG2-DT, MANEA-DT,
ATF3, SLC1A3-AS1, ENSG00000272162, RAD51D, LOC100130612, DDX50, ENSG00000256030, HCP5, DUSP11, DHFR2, TTLL9, RRS1-DT, PLPPR2, ZNF704, P3H3, KIZ, IFITM5, RPL36A, PROCA1, ASTE1, DUS4L, NEUID, HSCB, PIAS1, H1-2,
GPRC5A, CLCC1, LINC01003, FBXL20, TRMT5, RPL23AP7, FCMR, SAMD14, KLHL13, TPTE, ENSG00000279183, REEP3, PRF1, AL512408.1, AC013726.1, ENSG00000237017, BDP1, RILPL2, AC040170.1, GABARAPL2, RPL31P7, DCLRE1B, ENSG00000278997, MYG1-AS1, Z94721.1,
KLHDC3, THAP1, AP2S1, AARS1, ENSG00000239523, ZBTB25, TTI1, FBN1-DT, CBR3, DIAPH1-AS1, FNBP1, TK1, ZDHHC3, AC005759.1, NR1D2, CNPY4, CDH2, GPATCH11, AVEN, CEP57, PFKL, OR11G1P, TESC, TEKT3, ZNF544,
ROS1, ROGDI, MIR4492, PTPN12, GSTP1, NFE2L1, NPTX1, KIF1B, WASHC2A, ATF1, RWDD4, AK2, SP5, XPOTP1, ENSG00000203761, MIR17HG, TNFAIP1, DNAJC27-AS1, DLEU2, SYAP1, MBOAT7, ENSG00000226803, WDR45B, RPN1, CENPA,
POLG2, LRRIQ1, PSKH2, HACL2, AC068580.1, ENSG00000228702, ENSG00000276302, AL133299.1, UBTF, MIR4453HG, TRIP11, GCH1, MIR4449, TM9SF3, TMEM145, C17orf100, MIR30E, A1BG, TRAM1, ZNF566, PAWR, OR11A1, CLDND1, SFI1, AC139149.1,
MUS81, AL121760.1, TIGD1, PDP1, ENSG00000251279, NBAS, LINC01465, ZP3, EYA4, CASTOR2, ZNF138, ENSG00000140650, DRC9, MAGI2, RILP, ENDOD1, CCDC120, SCLY, RPP25L, ENSG00000274836, LOC124904795, ENSG00000279605, LINC00242, AKAP3, FAM32A,
NEK2-DT, NCOR2, CDC73, DNAH6, TBC1D32, TLK2P2, TMEM217, SLC26A1, C8orf33, DHRS7B, UNC5CL, OSGEP, CBX7, RAP1B, WAPL-DT, ATP5ME, CNTLN, ACIN1, SECISBP2, MED28, NPHP1, CFAP91, PRDM5, IGHV3-19, AF186192.1,
KRT18, PDCD2L, CACNA1H, KDM7A, PACRG, ETNK1, MIR6792, PCDHGB4, SSC4D, ENSG00000249996, ANKH, MINDY1, DUSP1, ENSG00000270342, ENSG00000266824, NLRP14, TECR, CENPP, AC121338.2, CDHR4, NUDT2, RN7SKP192, XPNPEP3, TENM4, ZNF343,
HSPB8, RAPGEF4, DUSP28, SRSF11, TRIM14, LIN54, ENSG00000260081, PSMD12, JARID2, FER, PLEKHG2, AC233992.1, AC125494.1, AC087623.3, COL1A2, MIPOL1, ENSG00000279126, CHRM3, ENSG00000248577, SMPD2, E2F7, ALDOC, NCK1-DT, HSPBP1, RBM17,
AC109439.2, THBS1, SEC23IP, DIDO1, POMT2, POLR2E, IL4R, IRF6, POU3F3, MARK1, ENSG00000279753, KCND3-AS1, MIR4674, UBE2G2, NUP58, AP000347.2, ENSG00000197099, GPX8, MT-TE, LPAR5, CPT2, KCNQ2, LINC01356, AFG2B, AC084346.1,
IL7, NIT2, TLR5, AL353803.4, ITGB4, APEH, AP001267.2, MSANTD2-AS1, LINC02991, SNHG19, SF3B2, ATRAID, AC004825.2, SEZ6, YJU2B, AP001269.4, ASAP1, OSER1, LSM14B, DAGLB, MIR3181, POLN, RPAIN, ENSG00000283196, TBC1D8B,
CPAMD8, RNU6-8, AGRP, TOX-DT, APOBEC3G, MRPL4, RBM20, NSD2, ARNT, FABP5P3, LOC105370921, FOCAD, TMEM64, MAPDA, LPP, CREB1, CACNB2, FAM50A, ENSG00000269968, PEX26, PIN1, WDR93, AZI2, SLC12A3, ZNF551,
AC024909.1, SLC1A4, ENSG00000251680, RAB1B, CALHM5, RPL13P5, PAXBP1-AS1, ANKRD18B, KMT2E, SLC35A2, OTUD7B, RFTN1, AC091212.1, SIRAL1, SPNS1, ENSG00000214826, CNIH4, AL109976.1, EID3, EP400, NECAP2, TRIP13, C1orf198, PPP3CA-DT, DUX4L18,
PRKCZ-DT, RAB29, AC008537.4, FOSL2-AS1, ENSG00000272502, ZNF772, ENSG00000232098, TTC12-DT, RN7SL110P, RBM34, ENSG00000279068, RASSF8-AS1, HFM1, CDC25C, TTC38, RNU7-61P, LOC101926948, BCDIN3D, ENSG00000214369, HLA-DOA, FDPS, ICAM1, IQCH, ERCC4, ENSG00000267227,
ZNF296, CARM1, USP40, LINC03143, SKOR2, KCNJ15, RASA1, WDR12, ENSG00000264300, ENSG00000228323, GLIPR2, ZNHIT1, ESS2, GOLGA5, PHLDB2, NALCN, EEF1G, PDE4DIP, BIN1, MANEA, ZNF14, AC084809.1, AC009495.3, CC2D1B, GPR85,
ENSG00000233858, ECD, AL034374.1, PPP1R3E, ENSG00000261349, ENSG00000255443, ENSG00000273432, ENSG00000265460, NOP2, PDE3A, ENSG00000280744, AKIRIN2, ZNF767P, FASTKD5, ENSG00000267322, LOC101929494, AGA, MROH8, DENND1C, ALKBH4, LINC01111, LOC100129844, BEX4, PSTPIP1, ENSG00000259775,
CFAP58, RPS6P21, TATDN2, ENSG00000223691, ACTR1B, FAN1, SYN3, MYCL, ENSG00000267287, FIG4, LOC101927608, SERHL, ENSG00000244573, NOL9, KRABD4, SMNDC1, RNU7-79P, DNAJB11, AAMDC, CFAP418, ESPN, PELI1, ACD, ENSG00000228624, ENSG00000269388,
LINC00964, ZC2HC1C, GID4, CXXC1, RPL21, SLCO4C1, SLC12A6, PRKCSH, SERTAD3, AL050403.2, BX539320.1, SYCE3, NRROS, POMGNT2, LRRC8E, MIR4736, AL161645.1, NEDD4, MCOLN3, BX323046.1, AC087623.2, HMGB1P50, SEC14L1, SMARCAD1-DT, ZNF622,
AL139383.1, DLGAP4-AS1, ENSG00000271857, Telomerase-vert, JOSD2, THADA, PRIMPOL, SLC30A6-DT, TRAJ46, MIA2-AS1, RPL35, PNRC2, BUD23, POLD1, PRR25, ENSG00000279576, TRNT1, DNAJC18, SAXO3, COX7A2, LOC105372165, FBXO41, RPL23A, SDF4, PMS2P4
